Organism: Rattus norvegicus
Source: Alliance of Genome Resources disease annotations
Evidence codes: IEA electronic annotation

Associated genes (3):
- Wdr45 (WD repeat domain 45): implicated via orthology, IEA based on WDR45 (Hsa), Wdr45 (Mmu)
- Wipi1 (WD repeat domain, phosphoinositide interacting 1): implicated via orthology, IEA based on ATG18 (Sce)
- Wipi2 (WD repeat domain, phosphoinositide interacting 2): implicated via orthology, IEA based on ATG18 (Sce)

Disease: neurodegeneration with brain iron accumulation 5
A neurodegeneration with brain iron accumulation that has material basis in X-linked dominant inheritance of mutation in the WDR45 gene on chromosome Xp11.23.
Identifier: DOID:0110739
Synonyms: BETA-PROPELLER PROTEIN-ASSOCIATED NEURODEGENERATION; BPAN; NBIA5; SENDA; STATIC ENCEPHALOPATHY OF CHILDHOOD WITH NEURODEGENERATION IN ADULTHOOD
Parent terms: is a X-linked dominant disease; is a neurodegeneration with brain iron accumulation
